# spondylometaphyseal dysplasia Megarbane-Dagher-Melike type

Organism: Xenopus tropicalis
Source: Alliance of Genome Resources disease annotations
Evidence codes: IEA electronic annotation

A spondylometaphyseal dysplasia that has material basis in homozygous or compound heterozygous mutation in the PAM16 gene on chromosome 16p13.3.

Associated genes (1):
- pam16 (presequence translocase associated motor 16): implicated via orthology, IEA based on PAM16 (Hsa)

Identifier: DOID:0112304
Synonyms: Chondrodysplasia, Megarbane-Dagher-Melki Type; Megarbane-Dagher-Melike type chondrodysplasia; Megarbane-Dagher-Melki type of spondylometaphyseal dysplasia; PAM16-RELATED CONDITION; SMDMDM; spondylometaphyseal dysplasia, Megarbane-Dagher-Melki type
Parent terms: is a autosomal recessive disease; is a spondylometaphyseal dysplasia; is a Facies; is a Multiple Abnormalities; is a Dwarfism; is a Developmental Disabilities
